decreased circulating renin level
Rattus norvegicus, Rat Genome Database, Mammalian Phenotype annotations

reduced blood level of the enzyme which is secreted by the kidney and cleaves a bond in angiotensionogen to generate angiotensin I

Identifier: MP:0003353
Synonyms: reduced circulating renin level
Parent terms: is a abnormal circulating renin level; is a decreased circulating enzyme level

Genes whose perturbation gives this phenotype (1):
- Hsd11b2 (hydroxysteroid 11-beta dehydrogenase 2): PMID:26077568
